Regulator: Myc (Myc proto-oncogene, bHLH transcription factor)
Species: Mus musculus
Database: RegNetwork

Targets (1906):
BC024978, Slc2a13, Zbed5-ps, 9830166K06Rik, Rbbp6, Mir17, Rragc, Pcdhga4, Prpf38a, Scrt2, mmu-let-7i-5p, Nr4a2, mmu-miR-96-3p, Slc25a26, Usp2, Sack1h, Snrpa, Lrrc14b, Stt3b, Slc25a39, Spn-ps, 9630001P10Rik, Hes6, Alb, Gm5424,
mmu-miR-195a-5p, Eif3j2, Vsnl1, Ppip5k2, Yars2, Tkt, Particl, Phc3, Mecp2, mmu-miR-421-5p, Enoph1, Adk, Twnk, Syt3, Dpagt1, Snora16a, 3110039M20Rik, Nr2f1os, Abca1, Gm5113, Sugp2, Trim46, Slc4a2, Bfsp1, Huwe1,
Depdc7, Pdss1, AI506816, mmu-miR-181c-3p, Pus7, Akt1s1, mmu-miR-1247-5p, Camk2n2, Espn, Snapc2, Trim3, Bmp2k, Dnaja2, Arfgap3, mmu-miR-5117-5p, Cct3, Syncrip, Rps9, mmu-miR-182-3p, Adamts6, Gnb2, mmu-miR-487b-3p, Slc6a2, Slc26a10, Ankle1,
Adamts19, Yipf2, Trmt10c, 2410002F23Rik, Lrfn2, Avp, Taf5l, Uba52, mmu-miR-3101-3p, Tada2a, Mapk1, Ctrcos, mmu-miR-875-3p, Bola2, Mir139, Atp6v0b, Pkn2, Rps19, mmu-miR-195a-3p, mmu-miR-302b-5p, Eif2s1, Fgf9, Stpg2, Snora33, Tbp,
Gcsh, Pdk1, Atp5mc2, Nkx6-3, mmu-miR-107-5p, Tfrc, Isy1, E2f1, Smarca5, Gata3un, Msl3, Zfp451, mmu-miR-376c-5p, Nfe2l3, mmu-miR-376a-3p, Fhip2a, 4930550C14Rik, Mir18, Slc35f6, Stmn4, Ramp2, Nrp, mmu-miR-181d-5p, Mir6409, Snord19,
Rab25, Cdkn1a, Smpdl3b, Gatad2a, Apc, Tcerg1, Tas1r1, Khdrbs1, Rnmt, Bhlhe40, Snord49a, Tert, Lef1, Eif3h, Slc2a1, mmu-miR-18a-5p, Mettl1, 6530402F18Rik, Apba3, Mchr1, Zdhhc3, Ppcs, Enpep, Thg1l, Strap,
Eno3, mmu-miR-302a-3p, Sypl2, Clcn6, Fdx2, Mapk1ip1l, Mdn1, Bicd2, Or13j1, Zic1, Map1s, Tmem59l, Mir1224, Nek6, Timp2, Wdr36, Mm2pr, Kpna2, Hnrnph3, Ddx21, Hbp1, Ttc39a, mmu-miR-140-5p, Nob1, Rps8,
Mthfr, Shc1, Fam229a, mmu-miR-219-1-3p, Ccdc6, Atp2b1, Eda2r, Slc7a5, Ampd2, Ier2, Lrrc59, Bcr, Mir19a, Zcchc7, Mir615, Mir873b, Cpeb4, Efnb1, Xrn2, Cplx3, Polr1b, Snhg26, Slc25a33, Ranbp1, Hsp90aa1,
Pias2, Ptprz1, Hoxa11os, Cgref1, mmu-miR-381-5p, Ttc21a, Nos1, Zbtb49, Rps12, Fabp3, Tex10, Tial1, Fbxo41, Tbk1, Abhd17c, Gnas, Npm1, Calb2, Odf2, Hdgf, C87436, Kat2a, Mef2d, Apex1, Tomm20,
Snord99, Imp3, Syt14, Epo, Fut4, Fam163a, mmu-miR-300-5p, Mia2, Ptger3, Ran, Ankrd13b, Pvt1, Zmym6, Carmil2, U2af2, Cdc34, Tceal1, Camkv, Cdca2, Zbtb17, Ppp1r3b, Fkbp10, Epha3, Vkorc1l1, Pfn1,
Usp16, Wfikkn2, mmu-miR-874-3p, Mrpl40, Cdc25a, Sptbn2, mmu-miR-34b-3p, mmu-miR-654-3p, Srpra, Gtf3a, Atg5, Exosc7, mmu-miR-879-5p, Epc1, Akap11, mmu-miR-374b-5p, Ass1, Ppp1r14b, Itch, Eif4b, Ppargc1b, Ppp1r3d, Ccnd3, Gm5643, Hdac3,
Esrp1, mmu-miR-5107-3p, Cbx5, Vegfc, mmu-miR-5617-3p, Khnyn, Gstt2, Hmgn2, Zfp260, Prdm2, Nsmce3, Impa2, mmu-miR-452-5p, Gtpbp10, Tmem150a, Gtf3c6, Pogk, Gm6793, Obscn, Atp5if1, Ctrl, mmu-miR-5617-5p, Taf11, mmu-miR-539-5p, C1ql4,
Rida, Tmem97, Fbxl3, Vac14, Rai1, mmu-miR-18a-3p, mmu-miR-683, Iars1, Unc45b, Hspe1, Tmem132e, Hmga1b, Mir6359, Pcdha4, Mon1a, Mir17hg, Adnp, Crk, Zic4, Cip2a, Atg14, Palld, Ntn3, Nmd3, Rrn3,
2210408F21Rik, Cct2, Hspbap1, Cdk9, Amer1, Nudt8, Selenos, Bop1, Repin1, Fam163b, mmu-miR-384-3p, Atf4, Snord17, Snord12, Snord104, Wdr24, Nup188, Tef, Osbp, Timm8a1, Ermard, mmu-miR-124-5p, mmu-miR-302c-5p, Aup1, Astl,
BC048355, Foxj3, Mgat2, Laptm4a, Rtel1, Kdm6a, Exosc2, mmu-miR-1298-3p, Gtpbp1, Homer2, Ube3d, Or10a5, Sardh, mmu-miR-3087-5p, Bhlha15, mmu-miR-875-5p, Ppm1a, mmu-miR-376a-5p, mmu-miR-344d-3p, Cdk5rap3, Crmp1, Slc1a3, Faxc, B230217O12Rik, Cdk7,
Exosc5, Sc5d, Gemin4, Sall1, Dkc1, Nfix, Exosc6, 4930544D05Rik, Ciart, LOC100504608, Rps18, Carmn, Cdr2, Afg2a, Gpam, Barhl1, Fsaf1, Klhl28, Dhx40, mmu-miR-31-5p, Sinhcaf, mmu-miR-466c-5p, Nfat5, Ppia, Muc5b,
mmu-miR-211-5p, Mir599, BC048644, Cad, Kcnj3, Tac2, Eif3b, Aimp2, Mir1950, Nup93, Rabac1, Mir1187, Amd2, mmu-miR-143-3p, Lsm4, Armc6, Rfx4, Mir1983, Cct6a, mmu-miR-467b-5p, mmu-miR-421-3p, Rb1, Ogfod1, Orai2, mmu-miR-1940,
Usp31, Sox11, mmu-miR-294-5p, Zbtb46, Rpl23, mmu-miR-133a-3p, Hps5, Mir5100, Pax3, Wdr12, Ppp1r13l, Ndrg1, Samd8, Myct1, Trp53, Naa15, 4930455D15Rik, 2610020C07Rik, Ak1, Rassf3, Itfg2, Mapk3, Pcolce2, Trim55, Mtrr,
Wee1, Pip4k2c, mmu-miR-1251-3p, Ubr5, Epc2, Ptbp1, Nle1, Tnrc6c, Ntrk1, Ccnt1, mmu-miR-5627-5p, Plekhd1os, Msto1, Galc, Aldoa, Ccnb1, Trappc8, Kdm3a, Igfbp2, Mll2, Smyd4, Vps16, Zfp105, Pbld2, Prdm16,
Alg3, Pcm1, Snord66, Esrra, Castor1, Srsf1, Atad3a, Surf2, Slc7a2, Abhd1, Tnrc6b, Ddx42, mmu-miR-145a-5p, Pdf, C1ql3, Zpr1, mmu-miR-9-3p, Ssb, Derl1, C030006K11Rik, Igsf9, Mmp1b, Slc10a7, Snx2, Trmt2a,
mmu-miR-5097, Abhd11, Prdx2, Mir6365, Tbrg1, Snx5, mmu-miR-181d-3p, Arhgap35, 9930014A18Rik, Tent4a, Gm11992, Hnrnpdl, Ilf3, Snora74a, Alpl, Rpsa, Aire, Hoxc12, Bcl9l, Snord88c, Ccnl2, Atp5f1e, Osgep, Mir92-1, Vegfb,
Rexo2, Psat1, Rplp1, Lsm12, Ets2, Fasl, Gm13034, Birc2, Bcap29, mmu-miR-5619-5p, Dus4l, Stc2, Nupr1, mmu-miR-5620-5p, Gm16853, Set, Slc61a1, Hspa8, Klhdc2, Or51r1, Tmem28, Rdh5, Gyg1, Ppid, Lhx3,
Bcas3, Emp1, Timm29, Clhc1, Wdr4, Amd1, Abhd17b, Glrx5, Hoxb2, Mbd3, mmu-miR-672-5p, Pitpnm3, Ddit3, Orc4, Amigo3, Ndufa7, Tgfb2, Zfp292, Ppat, Lpin3, Poldip2, mmu-miR-3098-3p, Prr12, Abcb7, Kti12,
Tsix, Snd1, Snord47, Mdc1, Ing5, mmu-miR-141-3p, mmu-miR-367-5p, Gsx2, Top1, Yy1, Tfap4, Rpl22, Gucy1a2, Ralgapb, Timm9, Pnldc1, Fabp9, Ercc8, mmu-miR-471-5p, mmu-miR-155-3p, Kbtbd8, P3h4, mmu-miR-3096b-5p, Slc39a8, mmu-miR-3074-5p,
Gnasas1, Slc31a2, Alkbh1, Dctd, Helt, Mir130c, Nxph1, Tcf7, mmu-miR-3057-5p, Gm15545, mmu-miR-486-5p, Snord93, Chchd7, Pfn2, Park7, mmu-miR-181c-5p, Ifrd2, Odad4, Mrps15, Fscn2, Chlsn, Rpl21, Cops7a, Taf1d, mmu-miR-449b,
2410006H16Rik, Ldb2, Mims1, Gnpat, Cpt1a, Mfng, Rnf227, Kcnd1, mmu-miR-300-3p, Wrap53, Mir770, Trmo, Eif2s3x, mmu-miR-5107-5p, Uhrf1, Spryd4, mmu-miR-330-3p, Cpsf1, Mir1960, Mirlet7i, C1qc, Erbb2, D930032P07Rik, Niban2, Mri1,
2310011J03Rik, Trim45, 2700049A03Rik, Mir6411, Deaf1, Gas5, Birc5, Cables1, Snora26, Cpt1b, Pop1, Tbx4, mmu-miR-1966-5p, Slc3a2, Alg1, Uba1, Atxn3, Nol12, Slurp2, Aen, Mir3061, Pbrm1, 1700113A16Rik, Zpbp, Comtd1,
Ube2q1, Chrm1, Mlx, Acsf2, Sae1, Mir19b-1, Usp35, Mex3c, Mir1900, Rfx3, Mir5124a, Sec23ip, Gpsm2, Mir20a, Fbxl12, Slc7a1, mmu-miR-6537-3p, Ajm1, Tmem222, Mir1893, Npm3, Aldh6a1, Asns, Nudcd3, mmu-miR-143-5p,
Snhg12, Bcl2, mmu-miR-3058-5p, Pias3, Snhg4, Ddx55, Arpc5l, mmu-miR-3101-5p, Adh5, mmu-miR-302d-5p, Mir6393, Chkb, Pten, Tpra1, mmu-miR-345-5p, Xpo4, Otud1, Tom1l2, Gdf9, mmu-miR-19a-3p, Kat5, Nucleolin, Nat10, Cdkn2b, Cpne6,
Gfra1, Hmga1, Jpt2, Rnu11, Tmed10, Ccdc146, Srsf3, Notch1, Flii, Ccnd2, Rex1bd, Rcvrn, Isoc1, Men1, Bex4, mmu-miR-6418-3p, Ephb2, Msl2, Dis3, Trp53cor1, Map3k10, mmu-miR-615-5p, Pdgfb, mmu-miR-139-3p, Prok2,
Cbln1os, mmu-miR-509-5p, Vps52, Ciz1, BC027072, Eif4e, Gsx1, Agpat5, Klf9, mmu-miR-295-3p, Nol11, Glis3, Spryd7, 2610203C22Rik, Plagl1, Pabpc1, Cited2, Gm4872, Nol6, C030016D13Rik, mmu-miR-3093-3p, Tmem11, Mir682, Ccne2, Sdk2,
Bckdha, Znrf2, Hif1a, Gdnf, Dynlt2a2, Spdyaos, Rps15a, mmu-miR-31-3p, Mir26a-1, Actl7a, Mir1949, Atcay, LOC434825, Gm12992, Cdca8, mmu-miR-1897-5p, Rarg, Kcnt1, Zfp771, Gm9958, Vdac1, Sgpp1, Tomm5, Sfxn2, Rep15,
Zfp146, AI316807, Tnpo2, Pprc1, Apoa5, Atf7, Cbx3, Osm, G6pc1, Ep400, Hoxd9, Trpm7, Slc20a1, Znrf3, Snord34, Megf8, Pola2, Cul3, Dusp1, Polr3g, mmu-miR-19b-3p, mmu-miR-1298-5p, Ubqln4, Dynlt2a3, Grwd1,
Cnot8, Hexa, Prrt2, Polr1g, Sin3a, Gfod1, Atp6v0e, Bcl11b, Asap1, Celsr2, Gmip, Dctpp1, Nr0b1, Tfdp1, Dusp2, Casp9, Prelid1, Cdkn2c, Lrp3, Nhlrc1, mmu-miR-3061-5p, mmu-miR-7b-3p, Glp2r, Iqgap2, Bnip3,
Ap3m1, mmu-miR-509-3p, Snord110, mmu-miR-331-3p, Gm4285, Ddx18, Atp5mc1, Tmem9, Or10a2, Ap1s2, mmu-miR-5626-3p, Mettl3, Hoxd13, mmu-let-7i-3p, Dvl2, mmu-miR-1224-3p, mmu-miR-467a-3p, Faap24, mmu-miR-770-3p, mmu-miR-200c-3p, Pfdn6, Pgd, mmu-miR-133a-5p, Hnf1a, Hs3st3b1,
Kdm4b, Tsc22d4, Nr1d1, Mir320, Rps28, Cpeb1, En1, Polr3e, Plin5, Uso1, E130102H24Rik, Shmt2, Jag2, Slc7a6os, Canx, Mir5119, Lhx6, Saxo2, Tardbp, Ybx3, Or6k2, mmu-miR-345-3p, mmu-miR-346-5p, Pcdhga12, Ehmt2,
Hs6st2, Rpp38, Wnt3, Pidd1, mmu-miR-5625-5p, Mir2137, Hoxaas3, Sdf4, Trmt112, mmu-miR-145a-3p, Slc43a1, Aatf, Dmtn, Slc29a1, Mir6372, Fam162a, Nras, Or52m2, Csf1, Mir704, Hoxb3, Letm2, Phpt1, Rasal3, mmu-miR-320-3p,
Nsmce2, Atxn7l2, mmu-miR-467a-5p, mmu-miR-466c-3p, Ciapin1, Pms2, Anapc15, Xpot, P2rx3, Ubap2l, Pfdn2, Rplp2, Nlrp10, Dop1a, Grm3, Utp4, mmu-miR-3096a-5p, Extl2, St6gal1, Lrfn4, Eif1ad, Puf60, mmu-miR-142-3p, C130036L24Rik, Atp6v1e1,
Ogt, Tmem86a, Tcf7l1, Ifitm3, Zscan25, Hes1, Tbc1d24, mmu-miR-3065-3p, En2, mmu-miR-92a-3p, Slirp, Taf6, Igf2bp1, mmu-miR-654-5p, Mir6397, G6pc3, Dlg1, mmu-miR-199a-5p, Polr3a, mmu-miR-3076-5p, Naa25, Gtf3c4, Gin1, Prdx1, mmu-miR-26a-1-3p,
Txndc12, Trib1, Lrsam1, Dmap1, Mrm1, Cep120, Pabpc4, Zfp296, Coa7, Timm50, Utp18, Ubn1, Mir6394, Mapk12, Uvrag, Rnf44, Cenpk, Ndufaf8, Ipo13, Zbtb37, Pde2a, mmu-miR-770-5p, Msn, Cldn9, 2510039O18Rik,
mmu-miR-3058-3p, Rpl13, Odc1, Mgme1, Slc35f2, Foxo4, Arrdc4, Pou3f2, mmu-miR-1199-3p, Sp9, mmu-miR-883b-5p, Flicr, mmu-miR-487b-5p, Pa2g4, Pias1, mmu-miR-669a-5p, mmu-miR-208a-3p, mmu-miR-17-3p, Prpf40a, mmu-miR-302d-3p, Rspry1, Lemd2, Zzz3, Slco5a1, Git1,
Mrpl51, Eef1b2, Dancr, 3110056K07Rik, mmu-miR-3108-3p, Tmem74b, Nme2, Lypd1, Des, Asxl1, mmu-miR-3108-5p, Tmeff2, Bend3, Pibf1, Crls1, Dnmt3a, Cuta, Tsacc, Npw, Zbtb40, Diablo, Alad, mmu-miR-539-3p, Dll1, Cfap97d1,
4930556M19Rik, 1810014B01Rik, Stk40, Smad2, mmu-miR-883b-3p, Mir6404, Slc30a7, mmu-miR-6418-5p, Tbcel, Alg8, Arhgdia, Hspg2, Trim32, Atf7ip, Ncor1, Gmppb, Taf1c, Kcne4, 4833417C18Rik, Psme3, Snord100, Tceal3, Mmp2, Dhps, mmu-miR-302b-3p,
Kazn, Dusp7, mmu-miR-295-5p, Pcdha4b, mmu-miR-702-5p, mmu-miR-5619-3p, mmu-miR-1224-5p, mmu-miR-5117-3p, Cand1, Ptprf, Sdad1, St3gal4, Fam187b, Snora52, Vwa2, mmu-miR-34b-5p, mmu-miR-1196-5p, Slc49a4, Maml3, Eif4a1, Atp5pb, mmu-miR-183-3p, Pcx, Hpcal4, Arid1a,
Mir5128, Pth1r, Tceal6, mmu-miR-211-3p, Bcl11a, BC030500, Rn4.5s, Otulin, Atp13a3, Tbl1x, Dnajc8, Eif4enif1, Cacna1h, Dmrt1i, Yars1, Ddx3x, Snord82, Pggt1b, Ptprs, B4galt2, Mir3087, Gnl3, mmu-miR-3074-2-3p, Noc2l, Klf15,
Kirrel2, Gamt, Crabp1, Prmt3, Nr4a3, Epb41, Nbn, Serpine2, mmu-miR-224-5p, Sash3, mmu-miR-3076-3p, Slc25a28, Ipo7, Hpdl, Amigo1, Tmem43, Tnpo1, Nab2, Klf2, Clcn2, Adhfe1, Wnt10a, Tcf7l2, B230119M05Rik, Prr18,
Serf2, Mir5136, Cd63, Mir6380, Mir697, Hira, Banf1, Hacl2, Tbkbp1, Vdac2, AI314831, Brix1, Prkg1, Cstb, mmu-miR-3081-5p, AI837181, Mir6358, Dffb, 1700064M15Rik, mmu-miR-874-5p, Acbd7, Fos, mmu-miR-124-3p, Derl3, mmu-miR-294-3p,
Nptn, Cfl1, 1700120C14Rik, Slc75a1, Arf6, Kpnb1, Mthfd2, Aldh18a1, Tsr1, Tesk2, Usp36, Slc33a1, Taf12, Skp2, Tnfrsf21, Pced1a, mmu-miR-200b-3p, Bptf, Foxd3, Fras1, Cd164, Wt1, Eif3j1, Mmp1a, BC027231,
Mblac2, Cdk6, mmu-miR-187-5p, Fastk, Axin1, Hspb9, Psmb10, Hoxc5, Exosc3, Vegfa, mmu-miR-376b-5p, Cdkl3, Metap1d, Rps29, Vars1, Mir5106, Zbtb12, Bcat1, U2surp, mmu-miR-219-2-3p, Tmem256, Plxdc1, mmu-miR-6537-5p, Vps37b, Acvr2b,
Smndc1, Flt3, mmu-miR-471-3p, Tspan4, Sfi1, Camkk1, Fam185a, Afg2b, Gm4890, Reps1, C030037D09Rik, BC052040, Taf6l, Apobr, Hk2, Snora61, Sema7a, Sod2, Tcte3, mmu-miR-142-5p, Arhgap26, Rrp8, Ifi30, Lrrtm1, mmu-miR-5129-3p,
Fbxl2, Elk1, Krtcap2, Rab21, Adgrl2, Dffa, Mir669j, Nup153, mmu-miR-3098-5p, mmu-miR-3471, Tmem89, Mcoln1, Rps23, Dcaf17, Oaf, Mir3065, Slc25a44, mmu-miR-672-3p, Ppp1r1b, Snord35a, Atic, Trub2, Smad3, Slc12a8, mmu-miR-9-5p,
Kcnq5, mmu-miR-376b-3p, 5930430L01Rik, mmu-miR-467b-3p, 1700092C10Rik, Smc3, Hnrnpl, Irf9, Htra2, Brs3, Dph5, Pam16, Eef1a1, Farsb, Kat6a, Med31, Bhlhe41, Pigg, Nudcd2, Brd8, mmu-miR-615-3p, Stat3, Dcaf11, mmu-miR-96-5p, Mif,
Nop56, Lss, Nol9, Nudt6, Dlx1, Crtc1, Pip5k1a, Ptcra, Pigl, 1110065P20Rik, Met, Lamtor2, Bkgd, Siah2, Hgh1, Paxip1, Etv4, Nfe2l2, Sox21, mmu-miR-1966-3p, mmu-miR-3057-3p, Smad7, Hnrnpab, Pet117, Prss41,
Cdk4, Tmem88, Zfp574, Srm, mmu-miR-346-3p, Maml1, Mafa, Arfgef2, 1110034A24Rik, Lpcat4, Fbxo32, Rcor2, Gnai3, Nek8, Ccser2, Atosb, mmu-miR-338-5p, Senp3, Snrpf, Snord55, Insl3, Ybx1, Rabep1, E130317F20Rik, mmu-miR-3065-5p,
Gm12191, Slc37a3, Kansl1, mmu-miR-879-3p, Elovl4, Tcof1, D630041G03Rik, Lrg1, E130304I02Rik, 4930545H06Rik, Snord35b, mmu-miR-302c-3p, Rpl3, mmu-miR-374b-3p, Bub3, Ercc6, Usp3, Atpaf1, mmu-miR-384-5p, Suz12, 5730408K05Rik, Mrto4, Hes3, mmu-miR-224-3p, Gm5089,
Mir702, Snhg15, C80913, Gtf2a1, Tmem127, Hdac2, mmu-miR-486-3p, Catsperd, mmu-miR-130a-3p, Mir5129, Mir762, mmu-miR-193a-5p, Pcsk6, Trmt6, Drap1, Skor1, Mir6335, Ccar1, Myh7b, Adamts17, Uprt, Plxna3, Rapgef3, Ubxn10, Mir3057,
Hnrnpa1, 1700016G22Rik, Mthfd1l, Mir6236, Clpp, Eif3f, Dnase1, Hoxb4, Lrrc8a, Fkbp11, mmu-miR-140-3p, Smim41, Mcmbp, Sh3kbp1, Ino80, Tmem268, mmu-miR-219-5p, Cln3, Ccnd1, Mir761, Hsdl1, mmu-miR-107-3p, Fbxl19, Rpl3l, Snora62,
Id2, AI848285, Zswim5, Prmt1, mmu-miR-497-5p, mmu-miR-429-3p, Teddm2, Bag4, Gls2, Zc3h15, Mir142, Obi1, Ezr, Prelid3a, Eftud2, Dqx1, Tuba4a, Tm9sf4, Creb5, Cldn18, Hnrnpa0, mmu-miR-19a-5p, Snord57, Mrpl43, mmu-miR-669a-3p,
Hoxb5, Cyp20a1, Srsf2, Sulf2, Mir124a-3, AA960436, Foxp2, Smarca4, BC048403, Il15ra, Ovol1, C1qbp, Cdk2, Tgs1, Ydjc, Slc38a9, mmu-miR-19b-1-5p, Vegfd, Hsd17b8, Tars1, Mxd4, Cbarp, Arhgap20, Lrrc24, Max,
1700022E09Rik, Nudt9, Txnl4a, Dlgap4, Dennd11, Paics, Rgs7, Ntpcr, Rrp12, Ndufaf2, Gar1, Snord68, Gtf2h1, mmu-miR-1247-3p, Pitx2, Rnf145, Snord32a, Snora21, mmu-miR-92a-1-5p, Etv1, Qtrt1, Rpl30, mmu-miR-466e-5p, Gramd1b, Cbx8,
Fbxo27, Bysl, Aatk, Gm15612, Mir1903, Tmem185b, Mir3096, Htr5b, Mmp9, Fbll1, Mat2a, 1700027I24Rik, Ctsl, Prkdc, Pgf, mmu-miR-1199-5p, Prc1, Fahd1, Chchd4, C4a, Lhfpl2, H2-DMa, Stk26, Map4k3, Spns2,
2500004C02Rik, Zfr2, Dzip1, Erf, mmu-miR-1897-3p, Rab3il1, Mir5135, Nln, Trappc4, Gm10578, Rsu1, Zwilch, Mir6414, Fgf6, mmu-miR-5620-3p, Ddx19b, Slc44a4, Mybbp1a, Hspa9, Larp1, Pcdhb1, Ltbr, Ssrp1, Zic5, Atpsckmt,
Kif26b, Pus3, Pygl, Pcbp1, 4930405A21Rik, Ebna1bp2, Rangap1, Celsr3, Mllt10, Mir688, Mir330, Mir3096b, Mthfd1, Inf2, mmu-miR-3096b-3p, Surf1, mmu-miR-331-5p, Dll4, Asphd1, mmu-miR-449c-3p, Adgrl1, Bloc1s1, Mpst, Tceal8, Pgrmc2,
Tent5a, mmu-miR-376c-3p, mmu-miR-1251-5p, Sgk1, Mvb12b, Arsg, Tmem209, Bmi1, Ezh2, Zcchc2, Plekhn1, Zfp512, Ercc6l2, Vgf, Ldha, Glyr1, mmu-miR-497-3p, AW549877, Taf4b, Tlnrd1, Dbil5, Or9s13, LOC640611, Rpl13a, Cnot4,
AU040972, Zfp462, mmu-miR-449a-5p, G630025P09Rik, Med20, Spib, Dyrk2, Tmed7, mmu-miR-3093-5p, Foxred1, 1700001O22Rik, Znfx1, mmu-miR-452-3p, Trim27, Hnrnpf, Stat5a, 2410003L11Rik, Pycr3, Sybu, mmu-miR-702-3p, Ccdc12, Angpt1, mmu-miR-155-5p, Ccdc78, Cog5,
mmu-miR-5625-3p, Angptl4, Cct7, Tyms, mmu-miR-466e-3p, Ube2c, Hnrnpa3, 4933408J17Rik, Pcid2, Cep43, 2310040G24Rik, 4930581F22Rik, Papola, Nfkbia, Nop58, Csf3, Prl, Snord38a, Akap1, Snord65, Efl1, Leng9, 3425401B19Rik, Rbck1, mmu-miR-182-5p,
Chchd1, Orai3, Elk4, Insm1, mmu-miR-3087-3p, Usp32, mmu-miR-381-3p, Supv3l1, Lactb2, Ybey, mmu-miR-138-2-3p, Abce1, Spint2, Eml2, Sco2, Ppan, Cerox1, Rps20, Stag3, Celf1, mmu-miR-200a-3p, Ythdf1, Riok2, Gapdh, mmu-miR-20a-3p,
mmu-miR-3061-3p, Khsrp, Rps11, Pygb, Rbm4, Hoxa5, mmu-miR-20a-5p, Nop2, Itpk1, Mcph1, Pigw, B4galnt4, Rab30, Tatdn2, Gtf2ird2, Polr3d, Lamp1, 4831426I19Rik, Shmt1, Ptma, 9330151L19Rik, Slc39a14, Gns, Mir28b, Perp,
Pax6os1, 5930403L14Rik, Mix23, Ripply2, Pisd-ps2, Htr1b, Dazap1, Relb, Eno1, Adpgk, Cdpf1, Six2, mmu-miR-208a-5p, Sim2, Rspo2, mmu-miR-17-5p, Rpl7, Mir3961, Rpl35, Camk4, Fam3c, Klf4, Ric1, Ulk2, Lin54,
Mepce, Taf8, mmu-miR-449a-3p, Rnf4, Atp6v0d1, Mxd3, Nme1, Adcy3, Tanc2, mmu-miR-320-5p, Tmem220, mmu-miR-138-5p, Cacnb1, Rhbdd3, Mael, Prdx3, mmu-miR-193a-3p, mmu-miR-1196-3p, Fjx1, Dohh, Mrpl23, Cc2d1b, Plp2, Snora44, Snord33,
2210409D07Rik, Cnnm1, Slc16a6, Ears2, Srd5a1, Zfp608, Zswim8, Aspscr1, Snu13, Rpl14, Wdr43, Fen1, Gpr19, 1600020E01Rik, mmu-miR-330-5p, Snw1, Pla2g12a, Snord88a, Evc, Mir5121, Polh, Cks1b, Mettl6, Mir467g, Ss18,
Dcaf7, Mex3a, Ankrd12, Kbtbd3, Mir1899, Slc39a7, Fancf, Syce1l, Eif4h, mmu-miR-26a-5p, Or52m1, Mir6400, Bdnf, mmu-miR-338-3p, Rhebl1, Lpxn, mmu-miR-5626-5p, Ube2b, Polr1a, Fshr, Ppa1, Rab10os, mmu-miR-139-5p, Steap3, Dntt,
Katnbl1, Mrm3, mmu-miR-3081-3p, Psd, Hoxa1, Hook2, mmu-miR-187-3p, Zfp639, Mir1942, Prmt7, Aurka, mmu-miR-378a-3p, Snora41, Snord69, Jade1, Zic3, mmu-miR-5627-3p, Cluh, Hspd1, Ewsr1, Mnt, B3galt2, Gm10052, Ccdc116, Tgfbr3l,
Trim16, Eif5a, Poglut1, Irs4, Fbxo33, Tbx15, Kat14, Sirt1, Eif3a, Ptges2, Bnip3l, Tle3, Slc12a9, Gsk3b, Rrs1, Eme1, Gpx1, Dnajb5, Snord49b, Otos, Hmmr, mmu-miR-3096a-3p, Ubfd1, Jmjd8, Hemk2,
Txndc5, Scn4b, Scaper, Garem2, Gm16793, Ctf1, Cdca7, mmu-miR-449c-5p, mmu-miR-302a-5p, B3galt6, Hoxb7, mmu-miR-378a-5p, Unc93b1, Ndufs1, Hyou1, Slc38a7, Tug1, Cux2, Trim25, Eif1a, Thsd4, Mir384, Cnpy3, Psma8, mmu-miR-344d-3-5p,
Pgap4, Kdelr2, Large2, Atad3aos, Socs4, mmu-miR-7b-5p, mmu-miR-199a-3p, Abracl, Arl6ip4, Abtb2, Slc6a15, Klhl21, mmu-miR-183-5p, Zc3hav1l, Abl1, Sema3b, mmu-miR-130a-5p, Myo9a, Rmi2, Gclc, Acr, BC090627, Ppp1r13b, mmu-miR-5129-5p, Zfp566,
Sema3e, Cecr2, Socs2, Wbscr25, Hsp90ab1, 4933433G15Rik
